GO term: lung neuroendocrine cell differentiation
Species: Rattus norvegicus
Database: Gene Ontology annotations
Description: The process in which a relatively unspecialized cell acquires specialized features of a neuroendocrine cell of the lung epithelium.
Identifier: GO:0061100
Parent terms: is a neuroendocrine cell differentiation; is a lung secretory cell differentiation
Aspect: biological process
Evidence codes: ISO sequence orthology

Genes annotated directly (1):
- Ascl1 (achaete-scute family bHLH transcription factor 1): acts upstream of or within, ISO
